Phenotype: abdominal segment 11
Species: Drosophila melanogaster
Database: FlyBase phenotype annotations (phenotypic class, or the anatomical structure affected)
Description: Eleventh most anterior segment of the abdomen.
Identifier: FBbt:00000032
Parent terms: is a terminal segment; part of telson
Child terms with annotated genes: embryonic abdominal segment 11 (17); larval abdominal segment 11 (4); abdominal segment 11 anterior compartment (1)

Genes whose perturbation gives this phenotype (5):
- ksr (kinase suppressor of ras): ksr<S-638> (germ-line clone) PMID:8521512
- tor (torso): tor<4> PMID:9136016
- run (runt): run<VP16.1-506.hs> PMID:9003784
- Ras85D (Ras oncogene at 85D): Ras85D<05703> PMID:8978043; Ras85D<e2F> PMID:8978043
- Hsc70-4 (Heat shock protein 70 cognate 4): Hsc70-4<03550> (maternal effect) PMID:8978055

Further genes annotated to more specific terms (20):
- osk (oskar)
- swa (swallow)
- kni (knirps)
- Pcl (Polycomblike)
- alb (alberich)
- put (punt)
- nanos (nanos)
- pum (pumilio)
- vas (vasa)
- E(z) (Enhancer of zeste)
- tud (tudor)
- Pc (Polycomb)
- bcd (bicoid)
- vls (valois)
- rl (rolled)
- stau (staufen)
- smo (smoothened)
- Raf (Raf oncogene)
- tsl (torso-like)
- psq (pipsqueak)
